# septin ring

Organism: Homo sapiens
Source: Gene Ontology annotations
Aspect: cellular component
Evidence codes: IBA biological aspect of ancestor; IEA electronic annotation

A tight ring-shaped structure that forms in the division plane at the site of cytokinesis; composed of members of the conserved family of filament-forming proteins called septins as well as septin-associated proteins. This type of septin structure is observed at the bud neck of budding fungal cells, at the site of cell division in animal cells, at the junction between the mother cell and a pseudohyphal projection, and also within hyphae of filamentous fungi at sites where a septum will form.

Genes annotated directly (1):
- SEPTIN6 (septin 6): is active in, IBA | located in, IEA

Genes annotated directly: is active in, IBA (12):
SEPTIN8 SEPTIN12 SEPTIN3 SEPTIN5 SEPTIN9 SEPTIN1 SEPTIN10 SEPTIN11 SEPTIN7 SEPTIN4 SEPTIN2 SEPTIN14

Identifier: GO:0005940
Parent terms: is a septin cytoskeleton; part of cytoskeleton; part of cell cortex
